Organism: Homo sapiens
Source: Harmonizome dataset Pathway Commons Protein-Protein Interactions
Set type: interacting protein
Association: protein-protein associations from low-throughput or high-throughput protein-protein interaction data
Measurement: association by data aggregation

Genes (10):
APP NRDC SNAP23 SNAP25 SNAP29 STX3 VAMP1 VAMP2 VAMP3 VAMP8

Set: PDYN
prodynorphin. The protein encoded by this gene is a preproprotein that is proteolytically processed to form the secreted opioid peptides beta-neoendorphin, dynorphin, leu-enkephalin, rimorphin, and leumorphin. These peptides are ligands for the kappa-type of opioid receptor. Dynorphin is involved in modulating responses to several psychoactive substances, including cocaine. Multiple alternatively spliced transcript variants encoding the same protein have been found for this gene. [provided by RefSeq, Jul 2010] (NCBI Entrez Gene Database, 5173)
Link: http://www.ncbi.nlm.nih.gov/gene/5173
